Organism: Mus musculus
Source: MSigDB 2026.2.Mm, Mammalian Phenotype Ontology

Members (5):
- Crim1 (cysteine rich transmembrane BMP regulator 1)
- Emcn (endomucin)
- Grm1 (glutamate receptor, metabotropic 1)
- Lamb2 (laminin, beta 2)
- Magi2 (membrane associated guanylate kinase, WW and PDZ domain containing 2)

Gene list: MP_ABNORMAL_GLOMERULAR_FILTRATION_BARRIER_FUNCTION
anomaly in the function of the highly specialized blood filtration interface that displays a high conductance to small and midsized solutes in plasma but retains relative impermeability to macromolecules; its integrity is maintained by physicochemical and signalling interplay among its three core constituents -- the fenestrated endothelium of the glomerular capillaries, the glomerular basement membrane, and the filtration slits of the visceral epithelial cell (podocyte); the barrier permits the passage of water, ions, and small molecules from the bloodstream into the Bowman's space and prevents the loss of large and/or negatively charged proteins (e.g. serum albumin) from blood into urine
Exact source: MP:0011856
